microRNA set: GO0034364 high density lipoprotein particle
Species: Homo sapiens
Database: miEAA, miRWalk GO mature

microRNAs (16):
hsa-miR-616-3p, hsa-miR-365a-3p, hsa-miR-34a-5p, hsa-miR-7-5p, hsa-miR-26b-5p, hsa-miR-324-5p, hsa-miR-423-3p, hsa-miR-615-3p, hsa-miR-877-3p, hsa-miR-1-3p, hsa-miR-1301-3p, hsa-miR-484, hsa-miR-548d-5p, hsa-miR-148b-3p, hsa-miR-222-3p, hsa-miR-335-5p
